SOX14 (SRY-box transcription factor 14)
Homo sapiens, ChEA3 tissue library, fibroblast

Content: genes co-expressed with the factor in samples of this tissue

Co-expressed genes (300):
RP11-396C23.3 RP11-440E5.1 DUX4L27 ZNF355P RPS26P52 CFTRP1 RP11-340I6.4 MKRN6P AC007969.4 HSPD1P8 RPL29P23 HNRNPKP2 C2orf72 GS1-257G1.1 PTGER4P2 CDK2AP2P2 HNRNPA1P17 CH507-145C22.2 LLNLF-18A12.1 RP5-961K14.1 RPL36AP43 RP11-336N8.4 SNRPCP2 CTD-2575K13.6 ORM1
AC009238.8 FERMT1 MYH16 PCDHA3 RP11-114H24.4 RP1-159A19.3 RPS18P6 AC004837.3 STX19 KRT18P17 RP11-763B22.3 RP3-437C15.1 GOLGA6L2 PPIAP33 RPL7P27 RP11-15B17.2 ZBED2 RP11-304F15.5 RPS10P14 RP11-72H11.1 CTD-2290C23.1 RPL12P24 PAQR9 C5orf52 PARD6A
OXT KCTD4 RPL18P13 RPL7P19 HNRNPKP3 RNPS1P1 RP11-170L3.4 MRM1 CTC-303L1.1 RP11-77O7.1 CCRL2 THPO TMSB4XP2 AC093142.2 RP11-346M5.1 RP11-677M14.5 SLC22A16 AC104297.1 RP11-91P24.1 S100A10 RP11-618P13.1 RP11-108M9.5 RPL12P31 RPS21P4 REM2
IGLV1-51 RPS26P21 RP4-734P14.4 GPR20 AC011530.4 AL358852.1 AC010091.1 RPS26P15 RP11-1134I14.2 CYLC2 FAM81A RP11-349N19.2 INPP5J PTGER1 FRMD8P1 MECR SIGIRR RASSF7 MYG1 RP11-391L3.5 CYP3A7-CYP3A51P NDUFB5P1 TM4SF1 USP12PX CTC-512J14.5
MRPL55 CKLF-CMTM1 HNRNPA1P55 JPT1 RP11-390K5.1 HSPA12B NUBP2 DUX4L50 RP11-460I13.6 LTC4S RP11-104G3.2 EPHX4 FABP5P11 RP4-614C10.1 NOL12 CLCA3P RPSAP49 DND1P1 RP11-681N23.1 RP11-481K16.2 ALG12 HRCT1 APOM TGM1 C19orf33
RP11-727F15.14 COQ2 SMIM1 RP11-345J13.1 ZNF511-PRAP1 SIVA1 HEPN1 HMGB1P29 RP11-641C17.1 HHEX RPL7AP30 RP11-646D13.1 NOC4L RP11-713C19.2 CFTR YIF1B COMMD7 NUDT1 SPDYE12 MRPS26 GON7 CTC-493P15.2 RTL3 RP11-343C2.9 TMEM141
PPIH AC098831.4 ACSBG2 AF131216.1 CLBA1 RPL21P134 ZDHHC12 RP1-182O16.1 STX11 OVCA2 HOXB2 PYM1 RP11-666O2.5 RPSAP19 GNGT2 TRAPPC5 ABHD14A-ACY1 NAPRT CIAO2B CCDC167 GTF2A2 MRPL58 GALK1 NDUFS8 NOXO1
RBP4 RP4-730K3.3 SNRPC BLACE CCDC61 RPL18AP7 SCAND1 RP11-318C24.1 RP11-621K7.1 CD70 MRPS34 RGSL1 EMC6 HSD17B10 HOPX RPL23AP83 RP11-446E24.4 TSSC4 RP11-481K9.4 ZCCHC17 ACTBP14 RAC1P5 PFN1 AC069154.4 NHP2
ZNF57 MPG RP11-69L16.5 XX-CR54.1 RP11-320L11.2 NME1 RPL4P2 RP11-204M4.2 RP11-96L14.7 HSPE1P6 P2RY8 LRRC9 KRT86 RP1-159M24.1 ROGDI FXYD7 ZDHHC16 RP11-92K2.2 XKR8 TTC36 RP11-244J10.1 S100A16 RTKN2 EXOSC4 SIX1
RP11-17M15.2 QRSL1P3 CDH20 BCLAF1P1 WNT16 CCDC110 PPP1R35 MIF NDUFS3 METTL27 ADISSP PTN ARPC2 PPIAL4C RP11-829H16.2 SNRPD2 GPR37 ADAT3 TM7SF3 DMTN PEBP1 MRPL27 MLF2 CAVIN3 MTRNR2L2
RP11-108K14.8 TIE1 BOLA3 NTHL1 CTD-3092A11.3 RP11-551L14.8 RP11-50D9.1 NDUFAB1 GLRX3 RP11-262H14.11 THAP2 PJVK AC004556.1 SPR PFDN1 ZPBP2 TNFSF4 GALE MPP3 GET4 S100A6 TPST2 NDUFAF7 B4GALT7 IGLV5-52
MTRNR2L12 SUGCT PARL PRSS55 LSM2 NDUFAF8 AC090602.2 RPS15 CHCHD4 STAG3L1 SNCG KRT18P34 UPK2 RP11-330L19.1 FAM32A SNRNP40 NOP10 ARL2 PRORP RP11-10G12.1 TMSB4X NDUFB4 CAVIN2 RHOC TMX2
